P-type calcium transporter activity
Candida tropicalis MYA-3404, Gene Ontology annotations

Enables the transfer of a solute or solutes from one side of a membrane to the other according to the reaction: ATP + H2O + Ca2+(in) = ADP + phosphate + Ca2+(out).

Identifier: GO:0005388
Synonyms: ATP-dependent calcium transmembrane transporter activity; calcium transmembrane transporter activity, phosphorylative mechanism; calcium transporting ATPase activity; calcium-transporting ATPase activity
Parent terms: is a calcium ion transmembrane transporter activity; is a P-type ion transporter activity; is a ATPase-coupled monoatomic cation transmembrane transporter activity
Aspect: molecular function
Evidence codes: IEA electronic annotation

Genes annotated directly (1):
- PMR1 (Ca(2+)/Mn(2+)-transporting P-type ATPase): enables, IEA
